# Eosinophilic infiltration of the esophagus

Organism: Homo sapiens
Source: Human Phenotype Ontology gene annotations

Infiltration of numerous eosinophils (usually greater than 15 per high power field) into the squamous epithelium of the esophagus, and layering of eosinophils on the surface layer of the esophagus.

Genes with this phenotype in their diseases (14):
- FEM1B (fem-1 homolog B): neurodevelopmental disorder with behavioral, ear, and skeletal abnormalities (OMIM:621263, 1/1)
- SMAD2 (SMAD family member 2): Loeys-Dietz syndrome (ORPHA:60030, occasional)
- SMAD3 (SMAD family member 3): Loeys-Dietz syndrome (ORPHA:60030, occasional); aneurysm-osteoarthritis syndrome (OMIM:613795)
- IPO8 (importin 8): Loeys-Dietz syndrome (ORPHA:60030, occasional)
- DSG1 (desmoglein 1): severe dermatitis-multiple allergies-metabolic wasting syndrome (OMIM:615508, 1/3)
- STAT3 (signal transducer and activator of transcription 3): hyper-IgE recurrent infection syndrome 1, autosomal dominant (OMIM:147060, 11/17)
- TGFB3 (transforming growth factor beta 3): Rienhoff syndrome (OMIM:615582); Loeys-Dietz syndrome (ORPHA:60030, occasional)
- TGFBR2 (transforming growth factor beta receptor 2): Loeys-Dietz syndrome (ORPHA:60030, occasional); Loeys-Dietz syndrome 2 (OMIM:610168)
- TGFB1 (transforming growth factor beta 1): inflammatory bowel disease, immunodeficiency, and encephalopathy (OMIM:618213, 1/3)
- TGFBR1 (transforming growth factor beta receptor 1): Loeys-Dietz syndrome (ORPHA:60030, occasional); Loeys-Dietz syndrome 1 (OMIM:609192)
- STAT6 (signal transducer and activator of transcription 6): hyper-IgE syndrome 6, autosomal dominant, with recurrent infections (OMIM:620532)
- DOCK8 (dedicator of cytokinesis 8): combined immunodeficiency due to DOCK8 deficiency (OMIM:243700, 2/11)
- KDM6B (lysine demethylase 6B): neurodevelopmental disorder with coarse facies and mild distal skeletal abnormalities (OMIM:618505, 1/1)
- TGFB2 (transforming growth factor beta 2): Loeys-Dietz syndrome (ORPHA:60030, occasional); Loeys-Dietz syndrome 4 (OMIM:614816)

Identifier: HP:0410151
Synonyms: Eosinophilic esophagitis
Parent terms: is a Gastrointestinal eosinophilia; is a Esophagitis
